Curated Gene Ontology annotations of one organism
Evidence codes: ISS sequence or structural similarity

mitochondrial inner membrane (cellular component, GO:0005743)
- mt-co1 (Cytochrome c oxidase subunit 1): located in, ISS
- mt-cyb (Cytochrome b): located in, ISS
- mt-co2 (Cytochrome c oxidase subunit 2): located in, ISS

respiratory chain complex IV (cellular component, GO:0045277)
- mt-co1: part of, ISS
- mt-co2: part of, ISS

cytochrome-c oxidase activity (molecular function, GO:0004129)
- mt-co1: enables, ISS
- mt-co2: enables, ISS

Organism: Geophagus steindachneri
